microRNA set: regulation of peptide hormone secretion
Species: Homo sapiens
Database: miEAA, miRPathDB GO Biological process mature

microRNAs (9):
hsa-miR-187-3p, hsa-miR-200a-3p, hsa-miR-22-3p, hsa-miR-29a-3p, hsa-miR-29b-3p, hsa-miR-30a-3p, hsa-miR-33a-5p, hsa-miR-494-3p, hsa-miR-576-5p
